# N-glycan trimming and elongation in the cis-Golgi

Organism: Rattus norvegicus
Source: Reactome, Enrichment Map gene sets
Note: members projected from human orthologs

Genes (5):
Man1a1, Man1a2, Man1c1, Manea, Mgat1

Identifier: R-RNO-964739.1
